katanin complex
Danio rerio, Gene Ontology annotations

A complex possessing an activity that couples ATP hydrolysis to the severing of microtubules; usually a heterodimer comprising a catalytic subunit (often 60kDa) and a regulatory subunit (often 80 kDa).

Identifier: GO:0008352
Parent terms: is a microtubule associated complex; part of microtubule organizing center
Aspect: cellular component
Evidence codes: IBA biological aspect of ancestor; IEA electronic annotation

Genes annotated directly (1):
- katnb1 (katanin regulatory subunit B1): part of, IEA; IBA
